Organism: Saccharomyces cerevisiae S288C
Source: Alliance of Genome Resources disease annotations
Evidence codes: IEA electronic annotation

Associated genes (1):
- NMA111 (Nma111p): implicated via orthology, IEA based on HTRA1 (Hsa)

Disease: autosomal dominant cerebral arteriopathy with subcortical infarcts and leukoencephalopathy 2
A CADASIL characterized by stroke, transient ischemic attacks, cognitive impairment, dementia, balance impairment, gait disturbance, headaches, and/or seizures associated with early confluent or confluent diffuse white matter hyperintensities that has material basis in heterozygous mutation in the HTRA1 gene on chromosome 10q26.
Identifier: DOID:0111036
Synonyms: autosomal dominant cerebral arteriopathy with subcortical infarcts and leukoencephalopathy type 2; CADASIL 2; CEREBRAL ARTERIOPATHY, AUTOSOMAL DOMINANT, WITH SUBCORTICAL INFARCTS AND LEUKOENCEPHALOPATHY, TYPE 2; CEREBRAL ARTERIOPATHY WITH SUBCORTICAL INFARCTS AND LEUKOENCEPHALOPATHY 2; HTRA1-RELATED AUTOSOMAL DOMINANT CEREBRAL SMALL VESSEL DISEASE
Parent terms: is a autosomal dominant disease; is a CADASIL
